# amygdala development (GO:0021764)

Organism: Mus musculus
Source: miEAA, GO Annotations indirect mature

microRNAs (20):
mmu-let-7b-5p, mmu-miR-103-3p, mmu-miR-128-3p, mmu-miR-136-5p, mmu-miR-137-3p, mmu-miR-149-5p, mmu-miR-15a-5p, mmu-miR-17-5p, mmu-miR-181a-5p, mmu-miR-223-3p, mmu-miR-24-3p, mmu-miR-26a-5p, mmu-miR-301b-3p, mmu-miR-34b-5p, mmu-miR-425-5p, mmu-miR-448-5p, mmu-miR-541-5p, mmu-miR-712-5p, mmu-miR-758-3p, mmu-miR-9-5p
